# Adenylate cyclase activating pathway

Organism: Homo sapiens
Source: miEAA, miRPathDB Reactome mature

microRNAs (2):
hsa-miR-3922-5p, hsa-miR-99a-5p
